# RPMI-8866

Organism: Homo sapiens
Source: Harmonizome dataset GDSC Cell Line Gene Expression Profiles
Set type: cell line
Association: gene-cell line associations by differential expression of gene across cell lines
Measurement: gene expression by microarray

Human B lymphoid cell line, established from the peripheral blood of a 51-year-old American woman with chronic myelogenous leukemia in May 1966. (BRENDA Tissue and Enzyme Source Ontology, BTO_0004206)

High expression (352):
ST3GAL2, PAOX, PPCDC, PGPEP1, SLC10A2, SNN, CCDC28B, SNX4, DTX4, PILRA, EBI3, MFN1, MR1, PTAFR, CD83, FCER2, CRYZ, UNC119, PCK2, NBN, PDCD4, CHMP4A, DAPP1, HYAL4, RASSF4,
CEPT1, RAB9A, CCR7, NCF2, IL12B, ZBTB10, CD40, LSS, REPS2, AIRE, TANK, NFKBIE, CLIC2, IL27RA, ZDHHC18, UPB1, TRAF1, KLK1, NFKBIA, CBX6, SEPHS2, RASGRP1, TNFSF9, ANO10, OFD1,
ZNF518A, ASL, EPHB1, PLEK, LILRA4, UBE2Z, GUCY1B1, LOC644450, NCK1, CD86, TNFSF14, SRBD1, IL21R, ASPA, BCL2, TFEB, P2RX4, SLC6A4, TYK2, ZNF267, PLA2G2D, OLAH, MAP3K14, POMP, ISCU,
TNFRSF9, DUSP22, PLD1, YEATS2, SMARCA2, MED18, HTR6, RHOG, CASQ1, LYN, IRF5, PIP4K2A, NFKBIB, TRIM26, HLA-DQA1, SCARB1, UBXN7, BAX, RABGGTA, FLOT2, SERPINB9, ACTR3, KCNK5, IQSEC1, CTSO,
SPIB, GM2A, KLHL24, GADD45B, USP9X, CYLD, GHR, GEMIN8, SNX11, FAS, IER5, PASK, SCYL3, MYOZ1, IL2RG, ARAP2, IGFLR1, TRPV2, PLA1A, IFNGR1, TRAPPC2, ZBTB32, CEP135, TTF2, SHOC2,
ARF6, DHX8, PTK2B, ZNF688, RFX1, LILRA6, ADH6, HLA-DQB1, LNPEP, ATF5, NBEAL2, ZC3H7A, GPN2, FAM90A1, SSTR2, ICAM1, CD101, POPDC2, ITPR1, CREB5, CLEC16A, PDE6D, SEPTIN8, ADI1, CHST7,
CTH, TNFAIP8, SLC39A9, LGTN, DNAI2, SPN, PIK3R1, SYF2, RNGTT, SF3A1, ZNF189, PTP4A3, MCTP1, GTPBP2, SOCS1, STAT5A, PRRC2C, TRIAP1, XPO6, COL9A2, TNFRSF8, RELB, TNFSF4, LY75, DTNB,
CYP2E1, PSMB10, ASCC1, MRPL16, TRA2B, ABTB2, YWHAZ, BATF, CD70, NFE2L1, ZMAT3, LPGAT1, STXBP2, CDC42SE1, SLAMF7, NDUFA6, SYT17, ANXA6, MTMR8, TNFAIP3, BAGE, PSIP1, BTG1, MGRN1, MAP4K1,
USP12, DNASE1L3, SLAMF1, XPC, DCTPP1, CIITA, KIF3A, BATF3, TRAF3, ALPK1, PPM1A, DHRS1, ZFR, KLHL18, GHITM, HAAO, SUPV3L1, ENTPD1, LTA, ENO3, P2RY10, GGNBP2, NDUFB8, SLC37A1, RBM19,
NADK, DMAC2L, ISOC1, MAP3K4, DDB2, RGS14, TNFRSF10B, PARK7, RUNX3, FNBP1, ACKR3, SERPINB10, ADORA2A, DUSP2, IL16, COLEC10, ENPP2, SSX1, DTX2, GPX4, TLE3, U2SURP, UTP3, THUMPD1, KHNYN,
SYMPK, ENTPD2, BTN2A2, LHX2, MPC1, NR3C1, CLC, ARHGAP17, HIVEP3, IL7, EIF4A3, DCAF11, TAPBP, GPSM3, EIF1, SIRPG, ADCYAP1R1, RREB1, EDF1, ARHGAP26, TGM5, C8G, INSL6, CASP1, TRAC,
LILRB4, EIF4E2, MYH7B, CHERP, CD300A, SCLY, IGKC, PSMA4, SAFB, ATP6V0A2, NUDT18, ADAM3A, ZZEF1, NUP98, EPS15, NIPA2, AKAP13, LRCH1, TRAFD1, RPS27L, CD58, CFLAR, DENND2D, HMGN3, KCNJ14,
LCP2, PITPNB, THPO, MAPK11, CCR10, ACTR8, SRC, QKI, RORA, PIAS1, LMOD1, MTRF1L, WARS1, ACKR1, CD80, KLHL29, DEFA6, LY86, ADA2, CLEC3B, IL17RB, TRIM5, PCDHA10, CCND2, CLEC4M,
EMID1, ARG1, MED26, CCL22, CDC14A, PELI1, COPB1, CYP7B1, RAD21, MAP3K5, CHST10, DDX6, INHBE, SLC2A6, RBM14, MSC, LONP1, PSME3, TLR1, MCM3AP, PLAC1, KLF13, EWSR1, FCGR2B, GOLIM4,
MTMR4, UVRAG

Low expression (223):
ITGB1, ENDOG, ZNF26, JADE3, BZW2, H1-10, TSC22D1, QDPR, PCYOX1, CTSB, RAB4A, ZNF44, CTNNBIP1, MARCHF3, SCARB2, PEMT, NDFIP1, DHX57, ITM2B, NFIL3, GALNT1, JAK1, ZNF510, PDIA4, FOXN3,
CHFR, ADCY9, GLA, IPO7, TMEFF1, PLA2R1, MAP4K3, SELENOW, REXO2, CLN8, COBLL1, TRIM23, NEK3, IGF1R, CAPN2, PPP3CA, TOMM22, TGFB3, PLEKHA1, RAB40B, VPS37B, SCAMP1, DUSP3, PSMD8, TUBD1,
MYO1B, CHPT1, PPIC, TEX2, SYNJ2, TOMM20, MANF, ANKMY2, CENPQ, NBPF10, TMEM185B, RBFOX2, ADSS2, CORO1B, CKB, ADK, IMPA2, SALL2, MGA, P4HA2, TMEM45A, PLCB3, AHI1, FUCA1, WLS,
PCDH9, MATN3, PRDX6, ARHGAP5, ST7L, RASSF8, RHOB, MSX1, FBXW10B, SCRN3, RGS2, HDAC7, LGALS3BP, PTPRS, ZFP69B, DYNC1LI2, NOTCH2, ATP8A2, GPSM2, SPR, CYP2R1, LTA4H, RNF144A, ITPRID2, CELSR1,
IMPACT, RAPGEF2, HEBP1, APH1B, VAT1, OSBPL1A, MINDY1, RPN1, ACVR1B, DDOST, EIF4EBP1, SLC35F5, INHA, KLHL12, MPI, COPG2IT1, PHLPP1, PREP, CALHM2, ZFYVE21, PTCH1, GNAQ, NDRG1, ASB13, CENPN,
TNFAIP2, NR2C1, SPHAR, PICK1, CCN3, TRIM36, GRIN2B, SERPINB13, TECR, ARSD, PODXL, CERS2, PRKD3, SLC11A2, SPHK1, TAF12, ZNRD2, SLC35B1, ZW10, BTG3, FAH, BMP8B, AJAP1, PDIA5, OAT,
HPCAL1, ALDH4A1, HSPB1, KLF11, RYR1, TXNDC5, IL1RAP, UGGT1, SATB1, NME7, EZR, PCDH7, SULT1A2, GARNL3, SLC25A14, EXOSC4, LZTS3, ZNF280D, ZNF551, LEPR, OR2F2, ZNF204P, TRIP13, EMC1, S100A6,
SDCCAG8, MRPL17, TXNRD1, CEBPD, TMEM144, PACSIN3, ABLIM1, MECR, SLC16A7, ABCA2, SLC27A2, NUTF2, SORD, ZNF32, SLC25A24, MAFF, HACL2, CEP170B, TMEM106B, WDFY3, ZNF443, IFIT1, EPHB2, CCNB1, PGRMC2,
ZNF83, OXR1, CERS6, STAMBPL1, ROCK2, SNIP1, P3H4, IFI44, RNF130, ERBB2, DUSP6, BCL11A, RABEPK, CSF2RA, ARL4A, PLAAT1, PPIH, PCNX2, DPAGT1, HSBP1, NUDT6, DIXDC1, ETV5
